Organism: Homo sapiens
Source: Probes & Drugs

Targets (4):
- GRIN1 (glutamate ionotropic receptor NMDA type subunit 1): biochemical pActivity 6.34
- HTR3A (5-hydroxytryptamine receptor 3A): biochemical pActivity 6.51
- OPRM1 (opioid receptor mu 1): biochemical pActivity 8.94
- SIGMAR1 (sigma receptor chaperone 1): biochemical pActivity 6.8

Compound: SKF 10047
